Ophiostoma ulmi: curated Gene Ontology annotations
Source: UniProt-GOA
Evidence codes: ISS sequence or structural similarity

extracellular region (cellular component, GO:0005576)
- CU (Class II hydrophobin CU): located in, ISS

nucleus (cellular component, GO:0005634)
- PRP24 (U4/U6 snRNA-associated-splicing factor PRP24): located in, ISS
